# PMC9307778-41467 2022 31919 MOESM8 ESM.xlsx-CRISPRI SCREEN FDR0 1 SE Down-Unnamed 8

Organism: Homo sapiens
Source: Enrichr library Rummagene signatures
Set type: gene sets mined from supplementary tables of open-access papers
Resource: https://rummagene.com/

Labelled down (24):
ANGEL2, BOC, CCL20, CLK1, CPA4, CSRNP1, EXOG, FOS, GDF15, KCTD12, LYSMD3, MICA, MICB, PDE12, PDZK1IP1, PHF21A, PTHLH, QTRT1, RFX3, SAA1, SAA2, SOX13, TNF, TSPAN5

Study: PMC9307778
